# 5'-3' RNA exonuclease activity

Organism: Schizosaccharomyces pombe
Source: Gene Ontology annotations
Aspect: molecular function
Evidence codes: IBA biological aspect of ancestor; IDA direct assay; IEA electronic annotation

Catalysis of the sequential cleavage of mononucleotides from a free 5' terminus of an RNA molecule.

Genes annotated directly (3):
- exo2 (exonuclease II Exo2): enables, IDA PMID:1637812; IBA; IEA
- dhp1 (5'-3' exoribonuclease Dhp1): enables, IDA PMID:19194460; IEA; IBA
- ysh1 (cleavage and polyadenylation specificity factor complex endoribonuclease subunit Ysh1): enables, IBA

Identifier: GO:0004534
Synonyms: 5'-3' exoribonuclease activity
Parent terms: is a 5'-3' exonuclease activity; is a RNA exonuclease activity, producing 5'-phosphomonoesters
